apical protein localization
Homo sapiens, Gene Ontology annotations

Any process in which a protein is transported to, or maintained in, apical regions of the cell.

Identifier: GO:0045176
Synonyms: apical protein localisation; establishment and maintenance of apical protein localization; establishment and maintenance of protein localization in apical part of cell
Parent terms: is a intracellular protein localization
Aspect: biological process
Evidence codes: IBA biological aspect of ancestor; IEA electronic annotation; IMP mutant phenotype; ISS sequence or structural similarity; NAS non-traceable author statement; TAS traceable author statement

Genes annotated directly (11):
- ACTB (actin beta): involved in, IMP (occurs in intestinal epithelial cell; has end location apical junction complex) PMID:22855531
- ATP8B1 (ATPase phospholipid transporting 8B1): involved in, IMP PMID:27301931
- CELSR1 (cadherin EGF LAG seven-pass G-type receptor 1): acts upstream of or within, ISS
- GOPC (golgi associated PDZ and coiled-coil motif containing): involved in, NAS PMID:11707463
- INSC (INSC spindle orientation adaptor protein): involved in, IBA
- JAM3 (junctional adhesion molecule 3): involved in, IMP (occurs in retinal pigment epithelial cell) PMID:19060272
- MAL (mal, T cell differentiation protein (MAL blood group)): involved in, TAS PMID:10739088
- RDX (radixin): involved in, IEA
- SHROOM2 (shroom family member 2): involved in, ISS
- SHROOM3 (shroom family member 3): involved in, ISS
- VANGL2 (VANGL planar cell polarity protein 2): involved in, ISS
